Organism: Mus musculus
Source: Enrichr library CellMarker 2024
Set type: marker genes of a cell type
Resource: http://bio-bigdata.hrbmu.edu.cn/CellMarker/

Genes (16):
- Ccr5 (C-C motif chemokine receptor 5)
- Cd3e (CD3 antigen, epsilon polypeptide)
- Cd40lg (CD40 ligand)
- Cxcr4 (C-X-C motif chemokine receptor 4)
- Fasl (Fas ligand)
- Flt3 (FMS-like tyrosine kinase 3)
- Foxp3 (forkhead box P3)
- Ifngr1 (interferon gamma receptor 1)
- Il12rb1 (interleukin 12 receptor, beta 1)
- Il2ra (interleukin 2 receptor, alpha chain)
- Il6ra (interleukin 6 receptor, alpha)
- Il7r (interleukin 7 receptor)
- Itgae (integrin alpha E, epithelial-associated)
- Mme (membrane metallo endopeptidase)
- Nt5e (5' nucleotidase, ecto)
- Sell (selectin, lymphocyte)

Set: T Helper Cell Undefined Mouse
